Organism: Rattus norvegicus
Source: Gene Ontology annotations
Aspect: biological process
Evidence codes: ISO sequence orthology

Genes annotated directly (2):
- Arid1b (AT-rich interaction domain 1B): acts upstream of or within, ISO
- Ccl21 (C-C motif chemokine ligand 21): involved in, ISO

GO term: dendritic cell dendrite assembly
Formation of dendrites, branched cellular projections (or cytoplasmic extension) that are extended from the surface of a dendritic immune cell, and which enable the cell to sample luminal pathogens and increase the surface area for antigen presentation to T cells.
Identifier: GO:0097026
Parent terms: is a plasma membrane bounded cell projection assembly
